chordate embryonic development
Homo sapiens, Harmonizome dataset GO Biological Process Annotations 2025

The process whose specific outcome is the progression of the embryo over time, from zygote formation through a stage including a notochord and neural tube until birth or egg hatching. (Gene Ontology, GO_0043009)

Link: http://amigo.geneontology.org/amigo/term/GO:0043009
Set type: biological process
Association: gene-biological process associations from curated gene annotations
Measurement: association by literature curation

Genes (68):
ZNF358 ARNT2 ALDH1A2 INTU TGFBR1 DLX6 NKX2-5 DACT1 CHD7 MBNL1 WNT11 IGF2 DLX2 ISL1 DLX3 SULF2 PKD1 XYLT1 SOX8 TGFB1 HES5 MYH6 GRHL2 FGFR1 HINFP
GATA3 NOG VEGFA STIL PROX1 TGFB3 KIAA1217 BRCA1 RBP4 WDPCP PTPRR DLX5 FOXI3 PCSK5 LIG4 WNT5A FUZ ZNF568 SIX4 TBX1 TBX2 DEAF1 FGFR2 BMP5 FLCN
FOXD3 DLX4 BMP7 WNT7B UCMA BMP2 DVL1 COL1A1 ADAM10 FUT8 PTCH1 PRKD2 DLX1 EGFL8 TRIM71 NKX2-6 SULF1 FOXF1
